microRNA set: GO0043508 negative regulation of jun kinase activity
Species: Homo sapiens
Database: miEAA, miRWalk GO mature

microRNAs (29):
hsa-miR-26b-5p, hsa-miR-513a-3p, hsa-miR-19b-3p, hsa-miR-182-5p, hsa-miR-106a-5p, hsa-miR-335-5p, hsa-miR-92a-3p, hsa-miR-20b-5p, hsa-miR-15a-5p, hsa-miR-196a-5p, hsa-miR-124-3p, hsa-miR-197-3p, hsa-miR-16-5p, hsa-miR-193a-5p, hsa-miR-200a-3p, hsa-miR-205-5p, hsa-miR-218-5p, hsa-let-7b-5p, hsa-miR-29a-3p, hsa-miR-21-5p, hsa-miR-1-3p, hsa-miR-346, hsa-miR-191-3p, hsa-miR-133a-3p, hsa-miR-98-5p,
hsa-let-7a-5p, hsa-miR-183-5p, hsa-miR-499a-5p, hsa-let-7c-5p
